C[Nle-Gln-D-Nal(2')-Arg-Trp-Glu]-NH2
Homo sapiens, Probes & Drugs

Targets (4):
- MC1R (melanocortin 1 receptor): cellular pActivity 6.0
- MC3R (melanocortin 3 receptor): cellular pActivity 8.85
- MC4R (melanocortin 4 receptor): cellular pActivity 7.04
- MC5R (melanocortin 5 receptor): cellular pActivity 8.85
